Factor: IRF3 (interferon regulatory factor 3) (part 2 of 2)
Species: Homo sapiens
Database: GTRD 20.06
Method: at least one ChIP-seq meta-cluster of the factor in the promoter, -1000 to +100 bp from the transcription start site

Bound genes, continued:
ID1, ID2, ID2-AS1, IDH2, IDH3B, IDI1, IER5, IER5L, IFFO1, IFI27L1, IFIH1, IFIT1, IFIT2, IFIT3, IFIT5, IFITM3, IFRD1, IFT122, IFT140, IFT27, IFT56, IFTAP, IGF2BP3, IGF2R, IGFLR1,
IGHM, IGHMBP2, IGHV3-75, IGHV5-78, IGLV5-45, IGSF22, IGSF9B, IL10RA, IL15, IL23A, IL2RB, IL6ST, IL6ST-DT, ILF2, ILF3, ILF3-DT, IMMP1L, IMP3, IMP4, INCENP, ING1, ING2, ING2-DT, ING5, INKA2,
INKA2-AS1, INO80B, INO80B-WBP1, INPP4B, INPP5B, INSIG1, INSIG1-DT, INSL6, INTS12, INTS3, INTS4, INTS5, INTS6, INTS6-AS1, INTS9, IP6K1, IP6K2, IPO4, IPO5, IRAG2, IRF2, IRF2-DT, IRF8, IRF9, IRS2,
IRX3, ISCA2, ISG15, ISG20, ISL1, ISL1-DT, ISLR2, ISOC2, ISY1, ISY1-RAB43, ITFG2, ITGA2B, ITGA3, ITGA5, ITGA9-AS1, ITK, ITSN1, IVD, JADE2, JADE3, JARID2, JMJD4, JMJD6, JMJD8, JOSD1,
JOSD2, JPT1, JPT2, JPX, JSRP1, JTB, JUND, JUP, KANK3, KANSL1, KANSL1-AS1, KANSL2, KANTR, KAT5, KAT6A, KAT6B, KAT7, KATNAL2, KATNB1, KATNIP, KBTBD3, KBTBD4, KBTBD8, KCNAB2, KCNIP1-AS1,
KCNIP2-AS1, KCNK1, KCNQ1, KCNQ1OT1, KCNQ2, KCTD10, KCTD2, KCTD7, KCTD9, KDM1A, KDM3A, KDM4A, KDM4B, KDM4C, KDM4D, KDM6A, KDM6B, KHDRBS2, KHSRP, KIAA0319L, KIAA0586, KIAA1549, KIAA1958, KIF14, KIF18A,
KIF18B, KIF1B, KIF20A, KIF20B, KIF22, KIF23, KIF23-AS1, KIFBP, KIFC1, KLF10, KLF12, KLF13, KLF5, KLF6, KLF7, KLHDC10, KLHL12, KLHL17, KLHL20, KLHL24, KLHL25, KLHL6, KLK9, KLRC2, KLRC3,
KLRC4, KMT5A, KMT5B, KMT5C, KNL1, KPNA2, KPNA4, KPNB1, KPNB1-DT, KRABD2, KRABD5, KRT17, KRT5, KRTAP21-2, L34079.2, L3MBTL3, LAMA5, LAMA5-AS1, LAMP1, LAMTOR1, LAMTOR4, LARP4B, LAS1L, LATS1, LBR,
LCA5, LCIIAR, LCMT1, LCMT1-AS1, LENG1, LETM2, LGALS3BP, LHPP, LIAS, LIF-AS2, LIG4, LIMS2, LIN37, LIN52, LINC-PINT, LINC00240, LINC00301, LINC00471, LINC00472, LINC00606, LINC00642, LINC00658, LINC00661, LINC00665, LINC00667,
LINC00839, LINC00937, LINC01132, LINC01234, LINC01399, LINC01409, LINC01431, LINC01451, LINC01518, LINC01535, LINC01547, LINC01572, LINC01586, LINC01736, LINC01778, LINC01970, LINC01972, LINC02210, LINC02210-CRHR1, LINC02226, LINC02323, LINC02550, LINC02724, LINC02901, LINC02985,
LINC03009, LINC03011, LIPA, LIPE, LIPT2-AS1, LITAF, LIX1L, LIX1L-AS1, LLGL1, LMAN2, LMAN2L, LMBR1L, LMCD1, LMLN, LMNB1, LMNB1-DT, LMNTD2, LMO4, LMTK2, LNX2, LOC100132669, LOC100419960, LOC100506235, LOC100507250, LOC100652758,
LOC100996660, LOC101927572, LOC101928053, LOC101929566, LOC105274304, LOC105370532, LOC105370921, LOC105371083, LOC105372424, LOC105372430, LOC105372710, LOC105377134, LOC105379109, LOC107985532, LOC110467522, LOC124901355, LOC124901449, LOC124904544, LOC124904795, LOC124904863, LOC124904974, LOC127814295, LOXL3, LPXN, LRATD1,
LRCH4, LRIG1, LRP4-AS1, LRPPRC, LRRC10B, LRRC14, LRRC20, LRRC28, LRRC41, LRRC45, LRRC51, LRRC74B, LRRC8D, LRRIQ1, LSM1, LSM14B, LSM4, LSM5, LSM6, LTB4R2, LTBP3, LTBP4, LTN1, LURAP1L-AS1, LY6G6D,
LYPLA1, LYRM7, LYST, LZIC, LZTFL1, MACO1, MACROD2, MAD1L1, MAEA, MAF1, MAFA, MAFTRR, MAGI3, MAGT1, MALAT1, MAML1, MAN1A1, MAN1A2, MANF, MAP1A, MAP1LC3B, MAP2K3, MAP2K7, MAP3K11, MAP3K12,
MAP3K14, MAP3K3, MAP3K7, MAP3K9, MAP3K9-DT, MAP4, MAPK1, MAPK10, MAPK7, MAPK9, MAPKAPK3, MAPRE1, MARCHF2, MARCHF3, MARCHF5, MARK3, MARK4, MAST3, MAST4, MAT2A, MAT2B, MATCAP1, MBD4, MBD6, MBL1P,
MBNL1, MBNL3, MBOAT2, MBTD1, MBTPS2, MCCC1, MCCC2, MCEE, MCL1, MCM10, MCM3, MCM5, MCM6, MCM7, MCM8, MCMBP, MCOLN3, MCU, MDC1, MDGA1, MDGA2, MDH1, ME2, MEAK7, MECP2,
MED13, MED19, MED24, MED29, MED30, MED7, MED8, MEF2D, MEG3, MEGF9, MEIS1, MELTF-AS1, Metazoa_SRP, METTL13, METTL15, METTL17, METTL23, METTL9, MEX3C, MFF, MFSD12, MGAT1, MGAT2, MGAT5, MGRN1,
MHENCR, MIA3, MICAL3, MICALL1, MICOS13, MID1, MIDN, MIEF2, MIER1, MIGA2, MIIP, MINDY3, MIR1180, MIR1302-3, MIR130AHG, MIR155HG, MIR200A, MIR210, MIR210HG, MIR22HG, MIR301B, MIR3143, MIR3147, MIR3147HG, MIR3181,
MIR3188, MIR3190, MIR3667HG, MIR4449, MIR4458HG, MIR4470, MIR4479, MIR4482, MIR4512, MIR4672, MIR4754, MIR4999, MIR5188, MIR526B, MIR638, MIR645, MIR661, MIR7154, MIR7159, MIR7845, MIR9-1HG, MIR933, MIS12, MITD1, MKI67,
MKNK2, MKRN2, MLEC, MLH1, MLLT1, MLST8, MLX, MMAB, MMD2, MNAT1, MNS1, MNT, MOBP, MOCS3, MON1B, MORF4L1, MORF4L2, MORN1, MORN2, MORN4, MOSPD3, MPC1, MPHOSPH10, MPHOSPH8, MPHOSPH9,
MPLKIP, MPND, MPP2, MPRIP, MPV17L2, MPZL1, MR1, MRE11, MRGPRE, MROH1, MROH6, MROH8, MRPL1, MRPL18, MRPL20-AS1, MRPL21, MRPL24, MRPL28, MRPL30, MRPL37, MRPL39, MRPL4, MRPL40, MRPL44, MRPL46,
MRPL49P2, MRPL51, MRPL53, MRPL55, MRPS10, MRPS11, MRPS12, MRPS15, MRPS18C, MRPS24, MRPS27, MRPS30, MRPS30-DT, MRPS31, MRPS31P5, MRPS34, MRTFA, MS4A7, MSANTD2, MSANTD2-AS1, MSANTD4, MSH2, MSH5, MSH5-SAPCD1, MSI2,
MSL3, MSMO1, MSTO1, MTA2, MTARC1, MTCH1, MTERF3, MTERF4, MTF1, MTF2, MTFP1, MTFR2, MTHFD1, MTHFD2, MTHFR, MTMR12, MTMR4, MTMR9, MTND4P6, MTOR, MTR, MTRFR, MTRR, MTURN, MVB12A,
MVD, MVK, MVP, MX1, MXD1, MXD3, MXD4, MYBL1, MYEOV, MYH10, MYH7B, MYH9, MYH9-DT, MYL11, MYL12A, MYL6B, MYLIP, MYLK3, MYO15B, MYO1B, MYO9B, MYOZ3, MZF1, MZT1, NAA25,
NAA60, NABP2, NADK, NAGPA, NAIF1, NANOS1, NAP1L4, NAPA, NARF, NARF-AS2, NASP, NAT9, NAV2, NAXD, NBPF1, NBR1, NBR2, NCAM1, NCAPD2, NCAPD3, NCAPG2, NCBP1, NCBP2, NCBP2AS2, NCDN,
NCF2, NCK1, NCK1-DT, NCOA1, NCOA2, NCOR2, NDC1, NDE1, NDRG4, NDUFA11, NDUFA6, NDUFA6-DT, NDUFAF1, NDUFAF2, NDUFAF6, NDUFAF8, NDUFB1, NDUFB2, NDUFB3, NDUFS3, NDUFS8, NDUFV2-AS1, NECAB3, NEK10, NEK2,
NEK2-DT, NEMP1, NET1, NETO2, NEU1, NF2, NFASC, NFATC2IP, NFATC4, NFE2L1, NFE2L1-DT, NFKBIB, NFYA, NFYB, NFYC, NGDN, NHERF1, NHLRC3, NHP2, NIBAN2, NID2, NIF3L1, NINL, NIPAL3, NKAIN1,
NKAIN4, NKAP, NKAPD1, NKX6-3, NLGN2, NLK, NLRC5, NLRP14, NME1, NME1-NME2, NME2, NMNAT1, NMT1, NOC2L, NOC4L, NOL12, NOL6, NONO, NOP16, NOP56, NOSIP, NOVA1, NOVA1-DT, NOXA1, NPAT,
NPC2, NPHP4, NPLOC4, NPR3, NPW, NR1D1, NR1H2, NR1H3, NR1I3, NR2C2, NR2F1, NR3C1, NR3C2, NRAV, NRDC, NRL, NRP1, NRXN1, NRXN2, NSA2, NSDHL, NSFL1C, NSMCE1, NSMCE1-DT, NT5C,
NT5C2, NTSR1, NUB1, NUBP2, NUCB1, NUCB2, NUCKS1, NUCLEOLIN, NUDC, NUDCD2, NUDCD3, NUDT14, NUDT16, NUDT16-DT, NUDT16L1, NUDT18, NUDT2, NUDT21, NUF2, NUFIP2, NUMA1, NUP107, NUP205, NUP214, NUP37,
NUP43, NUP54, NUP88, NUP93, NUP93-DT, NUP98, NUSAP1, NXF1, NXT1, NXT2, OARD1, OAS2, OASL, OASL2P, OAT, OAZ1, ODAD3, OGA, OGFOD1, OGFOD2, OGFOD3, OGFR, OIP5, OIP5-AS1, OLA1,
OLFML3, OLMALINC, OMA1, ONECUT1, ONECUT2, OOSP1P1, OPA1, OR4X1, OR51E1, OR6F1, OR6K2, OR8A1, ORAI3, ORC2, ORC3, ORC6, ORMDL1, ORMDL2, OS9, OSBP, OSBP2, OSBPL3, OSBPL9, OSCP1, OSGEP,
OSMR, OSTC, OTUB2, OTUD5, OTX1, OXLD1, OXNAD1, OXR1, OXSR1, P2RY6, P4HA3, P4HB, PABIR2, PABPN1, PACSIN2, PADI2, PAF1, PAG1, PAIP2B, PAK4, PALB2, PAN2, PANK2, PAPLN, PAQR4,
PARD3B, PARD6B, PARK7, PARP3, PARP8, PARPBP, PARS2, PASK, PATL1, PATL2, PAXIP1, PAXIP1-DT, PBXIP1, PC, PCDH10, PCDH10-DT, PCDHGC3, PCDHGC4, PCF11, PCGF3, PCGF3-AS1, PCGF3-AS2, PCLAF, PCNA, PCNT,
PCNX3, PCSK4, PCSK7, PCYOX1L, PDCD5, PDCD6, PDCD6IPP2, PDCL, PDE2A, PDE6D, PDE9A, PDF, PDIA4, PDIA6, PDIK1L, PDK2, PDP2, PDXP, PDXP-DT, PDZD7, PEAK1, PEDS1, PEDS1-UBE2V1, PEF1, PER1,
PER2, PET100, PEX1, PEX19, PEX2, PEX3, PEX7, PFDN4, PGAP2, PGAP3, PGAP4, PGBD5, PGD, PGK1, PGP, PHB1, PHB2, PHC3, PHF1, PHF14, PHF3, PHF5A, PHF6, PHKG2, PHLDB3,
PHPT1, PHRF1, PHTF2, PI4K2A, PIANP, PIAS3, PIAS4, PIBF1, PIDD1, PIF1, PIGA, PIGL, PIGN, PIGS, PIGT, PIH1D2, PIK3IP1, PIK3R3, PIM2, PIM3, PIMREG, PIN1, PIN1-DT, PIN4, PINLYP,
PIP4K2B, PIP4P1, PIP5K1C, PIP5KL1, PITRM1, PJA2, PKMYT1, PKNOX1, PKP4, PLA2G15, PLA2G4E-AS1, PLA2G6, PLAC1, PLAG1, PLCD3, PLCG1, PLCL1, PLCXD2, PLD3, PLEC, PLEKHA8, PLEKHH2, PLEKHH3, PLEKHM3, PLGRKT,
PLIN3, PLK4, PLOD1, PLPBP, PLXNB2, PMAIP1, PMEL, PMF1, PMF1-BGLAP, PMS1, PMS2, PMS2CL, PMS2P3, PMS2P4, PMVK, PNKD, PNN, PNPLA8, PNPO, PNRC1, PNRC1-DT, PNRC2, POC1A, POC5, POGLUT2,
POGZ, POLD2, POLD3, POLD4, POLE, POLG, POLG-DT, POLM, POLR1A, POLR1E, POLR1G, POLR1H, POLR1HASP, POLR2I, POLR2L, POLR3A, POLR3B, POLR3E, POLR3GL, POLR3K, POLRMT, POM121, POM121C, POP5, POR,
PPCDC, PPFIA1, PPFIA3, PPFIBP1, PPIA, PPIB, PPIL3, PPIP5K2, PPM1B, PPM1K, PPM1K-DT, PPOX, PPP1R13L, PPP1R1A, PPP1R1B, PPP1R3B, PPP1R3C, PPP1R3E, PPP1R3F, PPP1R7, PPP2R1A, PPP2R2D, PPP2R5A, PPP2R5B, PPP2R5D,
PPP2R5E, PPP3CB, PPP3CB-AS1, PPP5D1P, PPP6R3, PPWD1, PQBP1, PRADC1, PRC1, PRCP, PRDM11, PRDM2, PRDM4, PRDX5, PRELID3A, PREX1, PRICKLE2-AS1, PRICKLE3, PRIMA1, PRKACA, PRKAR1A, PRKCB, PRKCH, PRKCSH, PRKCZ,
PRKCZ-DT, PRKD2, PRKRIP1, PRMT1, PRMT2IP, PRMT5, PRMT5-DT, PROSER1, PROSER3, PRPF40A, PRPF40B, PRPF8, PRPSAP2, PRR11, PRR13, PRR14, PRR36, PRRC2A, PRRG2, PRSS23, PRSS36, PRXL2B, PSAT1, PSEN2, PSMA3,
PSMA3-AS1, PSMA5, PSMB3, PSMB4, PSMC2, PSMC3IP, PSMC5, PSMD10, PSMD4, PSME3IP1, PSMF1, PSMG3, PSMG3-AS1, PSPC1, PSPH, PSPN, PSTK, PTBP1, PTCD2, PTCD3, PTDSS1, PTDSS2, PTH2R, PTK2B, PTMA,
PTP4A1, PTP4A2, PTPDC1, PTPN13, PTPN18, PTPN21, PTPN9, PTPRA, PTPRT, PTRH1, PTRH2, PUM3, PUSL1, PWRN3, PWWP2A, PXMP2, PXMP4, PXN-AS1, PYCR1, PYCR2, PYCR3, PYGB, PYURF, QARS1, QPCTL,
QRICH1, QRSL1, QTGAL, QTRT2, R3HDM1, RAB11B, RAB11B-AS1, RAB18, RAB35, RAB35-AS1, RAB39A, RAB3A, RAB3D, RAB40B, RAB40C, RAB4B, RAB5B, RAB5C, RAB5IF, RAB6A, RAB7A, RAB8A, RAB8B, RABGAP1, RABL3,
RACK1, RAD23A, RAD51B, RAD54L, RAD9A, RAD9B, RAG1, RALB, RALGAPA2, RALGPS1, RAMACL, RAN, RANBP10, RANBP17, RANBP2, RAP1GAP2, RAP2A, RAP2B, RAP2CP1, RAPGEF3, RARS2, RASA3, RASGRF1, RASGRP1, RASGRP2,
RASSF7, RBAK, RBAK-RBAKDN, RBBP4, RBBP5, RBBP8NL, RBL2, RBM14, RBM14-RBM4, RBM15, RBM15-AS1, RBM23, RBM27, RBM27-POU4F3, RBM28, RBM33, RBM33-DT, RBM39, RBM4, RBM42, RBM48, RBM8A, RBMX, RBSN, RCAN1,
RCC2, RCCD1, RCL1, RCN2, RDH13, RDUR, REC8, RECQL, RECQL4, RECQL5, REEP6, REG1B, RELA, RELCH, RELN, RER1, RERE, REV3L, REXO4, REXO5, RFC5, RFWD3, RFX1, RFX2, RFX5,
RFXANK, RGL1, RGMB, RGMB-AS1, RGS5, RGS9BP, RHBDD2, RHBDD3, RHCE, RHEB, RHEBL1, RHNO1, RHOA, RHOB, RHOQ, RHPN1, RHPN1-AS1, RIGI, RIMKLA, RIMOC1, RIMS1, RIPK1, RITA1, RMI1, RMI2,
RMRP, RN7SK, RN7SKP114, RN7SKP51, RN7SL262P, RN7SL587P, RN7SL828P, RNA5SP179, RNA5SP196, RNA5SP482, RNA5SP85, RNASE1, RNASE4, RNASEK, RNASEK-C17orf49, RND1, RNF121, RNF13, RNF157, RNF157-AS1, RNF181, RNF20, RNF216, RNF222, RNF26,
RNF32, RNF34, RNF4, RNF44, RNF5, RNF6, RNF7, RNFT2, RNU1-151P, RNU2-17P, RNU4ATAC, RNU5A-1, RNU5B-1, RNU5D-1, RNU5E-1, RNU6-1015P, RNU6-1051P, RNU6-1285P, RNU6-92P, RNU6ATAC, RNU7-27P, RNVU1-6, RNY1, ROGDI, RP1,
RP2, RPA1, RPA2, RPA3, RPAIN, RPL10AP13, RPL11, RPL13, RPL13A, RPL17, RPL17-C18orf32, RPL18A, RPL19, RPL19P20, RPL19P21, RPL22, RPL23AP6, RPL23AP79, RPL26, RPL27A, RPL29, RPL35, RPL35A, RPL36, RPL36AL,
RPL37, RPL9, RPLP0, RPLP1, RPLP2, RPN2, RPRD2, RPS17, RPS2, RPS20, RPS3P7, RPS4X, RPS5, RPS6KA2, RPS6KA5, RPS7, RPS7P9, RPSA, RPUSD1, RPUSD2, RPUSD3, RPUSD4, RRAGC, RRAGC-DT, RRAS,
RRBP1, RREB1, RRM2, RRN3, RRP15, RRP9, RSAD1, RSBN1L, RSPH1, RSPH1-DT, RSPH4A, RSPO2, RSPRY1, RTN4, RTN4IP1, RTRAF, RTTN, RUBCN, RUFY1, RUMY1, RUMY2, RUNDC3B, RUNX3, RUSC1, RUSC1-AS1,
RUVBL1, RUVBL2, RWDD1, RWDD4, RYR3, S1PR4, SACK1D, SAMD11, SAMD4B, SAMM50, SAMTOR, SANBR, SAP130, SAP30BP, SAP30L, SAP30L-AS1, SAPCD2, SAR1A, SAR1B, SARNP, SARS2, SAXO6, SBDSP1, SBF1, SBNO1-AS1,
SC5D, SCAF1, SCAF8, SCAI, SCAMP2, SCAMP5, SCARB1, SCD, SCFD2, SCLY, SCOC, SCPEP1, SCRIB, SDAD1P1, SDC1, SDC2, SDF2L1, SDF4, SDHAF1, SDHAF3, SDR39U1, SEC13, SEC14L4, SEC1P, SEC22B,
SEC31A, SEC61G, SEC61G-DT, SECTM1, SEL1L, SEL1L2, SEL1L3, SELENOF, SELENOH, SELENOI, SELENON, SELENOO, SEMA3A, SEMA4F, SEPTIN2, SEPTIN5, SEPTIN7P13, SEPTIN7P2, SERP1, SERPINA1, SERTAD1, SERTAD2, SERTAD3, SESN1, SESN2,
SESN3, SETD3, SETD5, SETDB2, SEZ6L2, SF1, SF3A3, SF3B2, SF3B5, SF3B6, SFMBT1, SFPQ, SFXN3, SFXN5, SGO1, SH2D5, SH3GL1, SH3PXD2B, SHARPIN, SHC1, SHCBP1, SHISAL2A, SHKBP1, SHOC2, SHPK,
SHROOM4, SIDT1, SIM1, SIN3A, SIRAL1, SIRPB2, SIRT2, SIRT5, SIVA1, SIX1, SIX5, SKA2, SLAMF9, SLC11A2, SLC12A4, SLC15A4, SLC16A1, SLC16A3, SLC19A2, SLC19A3, SLC1A1, SLC1A2, SLC20A1, SLC20A2, SLC22A4,
SLC25A19, SLC25A25, SLC25A28, SLC25A3, SLC25A36, SLC25A37, SLC25A4, SLC25A42, SLC25A44, SLC25A6, SLC26A2, SLC26A6, SLC27A1, SLC27A5, SLC28A2-AS1, SLC2A12, SLC2A6, SLC2A8, SLC30A1, SLC30A9, SLC31A1, SLC33A1, SLC35A1, SLC35B1, SLC35F2,
SLC35F5, SLC36A1, SLC38A10, SLC38A12, SLC39A1, SLC39A13, SLC39A3, SLC41A1, SLC43A2, SLC44A1, SLC46A3, SLC4A1AP, SLC4A2, SLC4A7, SLC4A8, SLC75A1, SLC8A1, SLF2, SLFN5, SLFNL1, SLIT3, SLX4IP, SLX9, SMAD1, SMAD2,
SMARCA2, SMARCD3, SMC3, SMCR8, SMG1, SMG1P3, SMG8, SMIM12, SMIM19, SMIM2-AS1, SMIM30, SMIM7, SMOC1, SMYD4, SNAI3-AS1, SNAP23, SNAP47, SNAPC5, SND1, SNHG10, SNHG17, SNHG19, SNHG25, SNHG28, SNORA11G,
SNORA13, SNORA26, SNORA50C, SNORA57, SNORA78, SNORD104, SNORD113-8, SNORD12C, SNORD19, SNORD54, SNORD58B, SNORD60, SNORD95, SNRNP25, SNRNP27, SNRNP40, SNRNP48, SNRPA, SNRPB, SNRPB2, SNRPD2, SNRPD3, SNRPF, SNRPF-DT, SNX11,
SNX12, SNX15, SNX16, SNX18, SNX19, SNX32, SNX8, SOCS1, SOCS5, SOCS5P5, SOD1, SOD2, SON, SORBS1, SORCS3-AS1, SORT1, SP1, SP2, SP3, SP4, SPAG5, SPAG7, SPAG8, SPATC1L, SPC24,
SPC25, SPCS2, SPEG, SPHK2, SPNS1, SPRING1, SPRY1, SPRYD3, SPSB3, SPSB4, SPTA1, SPTAN1, SPTBN4, SPTLC2, SRCAP, SRCAP-AS1, SREBF2, SREK1, SREK1IP1, SRF, SRGAP2, SRGAP2C, SRM, SRP19, SRP9,
SRPRA, SRRM1, SRSF3, SRSF6, SRSF7, SS18L2, SSBP1, SSBP3, SSR3, SSR4, SSR4P1, SSX2IP, ST3GAL3, STAG3, STAG3L3, STAG3L4, STAG3L5P, STAMBP, STAP2, STARD3NL, STARD5, STARD7, STAT1, STAT2, STAT3,
STIL, STIP1, STK10, STK11, STK24, STK25, STK40, STOML2, STON2, STOX2, STPG1, STRBP, STRIP2, STT3A, STT3A-AS1, STT3B, STX16, STX16-NPEPL1, STX18, STX18-AS1, STX5-DT, STXBP5-AS1, STXBP5L, STYX, SUCO,
SUFU, SUGCT, SUMO2, SUN1, SUN2, SUOX, SUPT7L, SUZ12, SWSAP1, SYCP2, SYNGR2, SYNGR4, SYNM, SYT1, SYT13, SYT8, SYVN1, SZT2, TACC3, TACO1, TADA2B, TAF1, TAF1B, TAF1C, TAFAZZIN,
TAGLN2, TANGO2, TAOK3, TARBP2, TARDBP, TARS1, TARS2, TBC1D1, TBC1D10A, TBC1D10B, TBC1D19, TBC1D2, TBC1D22B, TBC1D30, TBCB, TBCCD1, TBCD, TBK1, TBXT, TCAF1, TCEA2, TCEANC, TCERG1, TCF15, TCF19,
TCF3, TCP1, TCTA, TCTN3, TDG, TDP1, TDRKH, TDRKH-AS1, TEC, TECPR1, TECR, TEDC1, TEFM, TEKT3, TELO2, TENT5B, TEPSIN, TESK2, TEX2, TFCP2, TFDP2, TFEB, TGFB1I1, TGFBR1, TGFBRAP1,
TGIF2, TGM3, TGS1, THADA, THAP12P5, THAP5, THAP8, THAP9, THAP9-AS1, THBS4-AS1, THUMPD3-AS1, TIAM1, TIAM1-AS1, TICRR, TIGAR, TIGD3, TIGD5, TIMM17A, TIMM17B, TIMM29, TIMM44, TIMM9, TINF2, TIPE1, TJP3,
TK1, TLE2, TLE3, TLE4, TLE6, TLX3, TM2D2, TM7SF2, TM9SF3, TMA16, TMA7, TMBIM6, TMCC2, TMED1, TMED2, TMEFF2, TMEM101, TMEM108, TMEM120A, TMEM126A, TMEM128, TMEM129, TMEM131, TMEM132C, TMEM143,
TMEM160, TMEM161A, TMEM167A, TMEM170A, TMEM183A, TMEM184C, TMEM198, TMEM198B, TMEM205, TMEM214, TMEM217, TMEM218, TMEM222, TMEM229A, TMEM242, TMEM256, TMEM260, TMEM33, TMEM38A, TMEM42, TMEM45A, TMEM51, TMEM51-AS1, TMEM53, TMEM60,
TMEM63C, TMEM67, TMEM68, TMEM70, TMEM9, TMEM94, TMEM97, TMPO, TMPOP2, TMPPE, TMTC3, TMTC4, TMUB2, TMX2, TMX2-CTNND1, TNFRSF12A, TNFRSF14, TNIP1, TNKS, TNNT1, TNPO2, TNRC18, TNRC6B, TNRC6C, TNRC6C-AS1,
TNS3, TOB1, TOB1-AS1, TOGARAM2, TOM1L2, TOMM40, TOMM40L, TOP2A, TOP2B, TOP3A, TOP3B, TOR1AIP1, TOX3, TP53BP1, TP53INP1, TP53TG1, TPCN1, TPD52L2, TPGS1, TPP1, TPP2, TPRA1, TPRG1L, TPRN, TPST1,
TPTEP1, TPX2, TRA2A, TRABD-AS1, TRAF2, TRAF7, TRAFD1, TRAPPC11, TRAPPC6A, TRBV12-4, TRBV6-3, TRDD1, TRDMT1, TREX2, TRIB3, TRIM11, TRIM2, TRIM24, TRIM25, TRIM26, TRIM3, TRIM32, TRIM35, TRIM39, TRIM45,
TRIM56, TRIM68, TRIM69, TRIM9, TRIOBP, TRIP10, TRIP12, TRIP4, TRMT1, TRMT11, TRMT112, TRMT6, TRO, TROAP, TRPV4, TRUB2, TSACC, TSC22D1, TSEN15, TSHZ3, TSKU, TSKU-AS1, TSLIG1, TSLIG3B, TSLIG3C,
TSNARE1, TSNAXIP1, TSPAN10, TSPAN15, TSPAN19, TSPAN31, TSPAN32, TSPAN33, TSPAN4, TSPAN9, TSPY26P, TSPYL1, TSPYL2, TSR2, TSTD2, TTBK2, TTC16, TTC23, TTC41P, TTC6, TTC9C, TTF2, TTK, TTLL11, TTLL5,
TTLL9, TTYH2, TUBA1A, TUBB, TUBB2B, TUBB3, TUBB4B, TULP3, TUSC2, TUT1, TVP23B, TXLNA, TXNDC15, TXNDC16, TXNDC9, TXNIP, TXNL4B, TXNRD1, TYK2, TYSND1, TYW1, TYW1B, U73169.1, UACA, UBALD2,
UBAP2, UBB, UBC, UBE2C, UBE2E3, UBE2F, UBE2F-SCLY, UBE2I, UBE2M, UBE2Q1, UBE2Q2, UBE2S, UBE2T, UBE3B, UBE4B, UBIAD1, UBN1, UBP1, UBR1, UBR5, UBTD2, UBXN11, UCHL1, UCHL1-DT, UCP2,
UFD1, UFD1-AS1, UGDH, UGDH-AS1, UGP2, UHRF1, ULK3, ULK4, UMAD1, UMPS, UNC80, UNG, UNKL, UNKL-AS1, UPRT, UQCC5, UQCC6, UQCRH, USF3, USO1, USP1, USP30, USP32, USP42, USP5,
UTP11, UTP18, UTP3, UVRAG, VAMP1, VAMP2, VAMP7, VARS2, VASH2, VBP1, VCL, VCP, VEGFA, VEZT, VGF, VIM, VIRMA, VIRMA-DT, VMA22, VMAC, VMP1, VPS13C, VPS25, VPS26B, VPS29,
VPS35, VPS36, VPS37C, VPS37D, VPS45, VPS4B, VPS51, VPS9D1, VRK1, VRK3, VWA5A, WAC, WAPL, WAPL-DT, WARS1, WAS, WASF2, WASF3, WASL, WASL-DT, WBP1, WBP11, WDCP, WDPCP, WDR11,
WDR11-DT, WDR17, WDR24, WDR25, WDR35, WDR35-DT, WDR36, WDR37, WDR45, WDR53, WDR59, WDR6, WDR62, WDR81, WDR83, WDR83OS, WDR89, WDTC1, WEE1, WEE2-AS1, WFDC1, WFS1, WHAMM, WIF1, WIPI1,
WNT16, WNT7A, WRAP73, WRNIP1, WTAP, WWC2, WWC2-AS2, XAB2, XBP1, XIST, XNDC1N, XPNPEP1, XPO1, XRCC1, XRCC3, XRCC4, XRRA1, XXYLT1, YBX1, YEATS2, YIF1A, YIPF2, YIPF4, YJU2, YJU2B,
YPEL1, YPEL2, YPEL5, YWHAQ, YWHAZ, YY1, Y_RNA, Z93930.2, Z99572.1, ZBED5, ZBED5-AS1, ZBED8L, ZBP1, ZBTB1, ZBTB11, ZBTB18, ZBTB20, ZBTB22, ZBTB25, ZBTB3, ZBTB35, ZBTB40, ZBTB41, ZBTB45, ZBTB5,
ZBTB7A, ZBTB7B, ZBTB8B, ZBTB9, ZC2HC1C, ZC3H6, ZC3H7A, ZCCHC17, ZDHHC12, ZDHHC13, ZDHHC16, ZDHHC18, ZDHHC24, ZDHHC5, ZDHHC9, ZER1, ZFAND2A, ZFAND2A-DT, ZFAND3, ZFAND4, ZFAND6, ZFAS1, ZFHX3-AS1, ZFP1, ZFP36L1,
ZFP90, ZFP91, ZFPL1, ZFTRAF1, ZFYVE16, ZFYVE21, ZFYVE26, ZIC2, ZIM2-AS1, ZKSCAN5, ZMAT2, ZMIZ1-AS1, ZMPSTE24, ZMYM2, ZMYM3, ZMYM5, ZMYND19, ZMYND8, ZNF100, ZNF101, ZNF107, ZNF12, ZNF132, ZNF138, ZNF141,
ZNF143, ZNF143-AS1, ZNF165, ZNF17, ZNF174, ZNF195, ZNF211, ZNF213, ZNF213-AS1, ZNF214, ZNF22-AS1, ZNF230, ZNF230-DT, ZNF250, ZNF252P, ZNF252P-AS1, ZNF253, ZNF254, ZNF263, ZNF267, ZNF273, ZNF276, ZNF277, ZNF282, ZNF292,
ZNF304, ZNF324, ZNF324B, ZNF337, ZNF367, ZNF397, ZNF408, ZNF416, ZNF417, ZNF419, ZNF43, ZNF430, ZNF431, ZNF433, ZNF433-AS1, ZNF436, ZNF436-AS1, ZNF44, ZNF440, ZNF441, ZNF442, ZNF443, ZNF461, ZNF473, ZNF486,
ZNF492, ZNF493, ZNF500, ZNF503, ZNF503-AS2, ZNF506, ZNF513, ZNF516, ZNF519, ZNF526, ZNF548, ZNF549, ZNF552, ZNF554, ZNF555, ZNF556, ZNF563, ZNF564, ZNF57, ZNF574, ZNF580, ZNF581, ZNF584, ZNF586, ZNF587B,
ZNF595, ZNF596, ZNF597, ZNF598, ZNF625, ZNF626, ZNF627, ZNF628, ZNF638, ZNF648, ZNF654, ZNF655, ZNF66, ZNF667, ZNF667-AS1, ZNF669, ZNF671, ZNF672, ZNF675, ZNF678, ZNF680, ZNF681, ZNF682, ZNF687, ZNF687-AS1,
ZNF688, ZNF689, ZNF691, ZNF691-DT, ZNF695, ZNF700, ZNF714, ZNF718, ZNF721, ZNF724, ZNF726, ZNF730, ZNF732, ZNF736, ZNF737, ZNF738, ZNF77, ZNF770, ZNF772, ZNF773, ZNF774, ZNF775, ZNF776, ZNF782, ZNF785,
ZNF786, ZNF789, ZNF790-AS1, ZNF799, ZNF8, ZNF8-DT, ZNF8-ERVK3-1, ZNF805, ZNF823, ZNF826P, ZNF833P, ZNF837, ZNF839, ZNF844, ZNF85, ZNF862, ZNF875, ZNF876P, ZNF90, ZNF91, ZNF92, ZNF93, ZNFX1, ZNHIT2, ZNHIT3,
ZNRF2, ZRANB3, ZSCAN12, ZSCAN18, ZSCAN2, ZSCAN20, ZSCAN31, ZSCAN32, ZSCAN5A, ZSCAN5A-AS1, ZSWIM1, ZSWIM3, ZSWIM4, ZSWIM6, ZSWIM8, ZWINT
